Adrenal cortical adenoma
Homo sapiens, miEAA, MNDR precursor

microRNAs (11):
- hsa-let-7b
- hsa-let-7c
- hsa-let-7d
- hsa-mir-130a
- hsa-mir-195
- hsa-mir-200b
- hsa-mir-203a
- hsa-mir-210
- hsa-mir-382
- hsa-mir-483
- hsa-mir-484
